apical constriction (GO:0003383)
Mus musculus, miEAA, GO Annotations indirect mature

microRNAs (11):
mmu-let-7b-5p, mmu-miR-129-5p, mmu-miR-148a-3p, mmu-miR-17-5p, mmu-miR-1892, mmu-miR-1b-3p, mmu-miR-1b-5p, mmu-miR-208a-5p, mmu-miR-3095-5p, mmu-miR-494-3p, mmu-miR-741-3p
